Organism: Rattus norvegicus
Source: Enrichr library MoTrPAC 2023
Set type: genes responding to endurance training in rat tissues
Resource: https://motrpac-data.org/

Up-regulated or higher (6):
AABR07016428.1, Gns, LOC100911744, LOC103692570, Ms4a4a, Pigg

Down-regulated or lower (5):
- Ccdc110 (coiled-coil domain containing 110)
- AABR07035375.1
- Pnpla2 (patatin like domain 2, triacylglycerol lipase)
- LOC103690173
- Mfap4 (microfibril associated protein 4)

Gene list: T54-Hypothalamus Female 2W
